Factor: SIRT1 (sirtuin 1) (part 4 of 4)
Species: Homo sapiens
Database: GTRD 20.06
Method: at least one ChIP-seq meta-cluster of the factor in the promoter, -1000 to +100 bp from the transcription start site

Bound genes, continued:
PCLO, CCDC200, SLC22A20P, IRAG1, GIN1, LY6G6C, PDZK1IP1, ENSG00000157306, ZBED1, DDIAS, FGFR3, ROBO2, CYP11A1, ENSG00000231840, ENSG00000267952, KIF25, TMEM184C, TANGO2, ENSG00000259370, ACD, MIR6860, APOC3, JPH4, ENSG00000224671, BCL7C,
MIR141, LOC124902280, LOXL1, PPP5D1P, ZNF527, SLC22A2, RNU7-129P, SNX30, TMCO4, COL4A4, TYROBP, PKM, CFAP58-DT, LOC100533679, NUMA1, SETX, RN7SL364P, ENSG00000248803, C8orf33, RRP1, ZNF239, PATL2, MIR7975, WSB2, GUSBP2,
ENSG00000237200, TNFSF12, CTBP1, THBS3-AS1, CASC16, JPH2, MFAP5, POGZ, PIAS3, AC093117.1, ENSG00000226390, MROH7-TTC4, SEPTIN12, RANBP3, NPAS2, AP005131.2, NMRAL1, AL133387.2, DAB1, MARCKS, PRSS38, C1orf50, PAF1, MCEMP1, STAT3,
RPS3AP8, ALDH16A1, LMNTD2-AS1, ZNF763, GAD1, ZNF565, IFFO1, TTLL11-IT1, LOC124900242, ENSG00000235988, CEACAM16, ENSG00000228956, TOB1, IGLV1-36, ENSG00000246596, MIR93, LINC02744, ADCY4, ENSG00000257476, CRYAB, NRBF2, COTL1, ENSG00000228174, AC019294.3, FAM167A,
OAT, SAMD13, ZNF683, MIR4420, SNORD43, EIF3L, VSIG8, HHATL, RYR2, HKDC1, PXMP2, ZKSCAN5, CPLX1, TDRG1, ANGEL2, AC008760.2, COL2A1, HID1, MELTF, PFKL, AP001099.1, LINC01979, NPLOC4, LINC02848, GLUL,
LOC107985532, BUD23, TFF2, ENSG00000244301, MYT1L, BMF, RHOT2, MTNAP1, WWOX, ANKRD62, CNKSR1, ENSG00000223948, FPGS, UBE4B, ROBO3, LMX1B-DT, ZNF431, CA5A, ZFC3H1, RNU6-178P, RBFOX1, OSER1, TTC34, ZNF587B, GP1BB,
SGSH, Z99716.1, LSG1, AC005391.1, LOC124904972, AC011483.1, CTRC, MAP1S, ENSG00000243022, Z92544.2, HOXB6, Z98884.1, FDPS, AL096828.1, AJ003147.1, GALNS, TUBG1P, C6orf47, ZSWIM3, AP2A2, ICAM4-AS1, RPL36P1, AC109309.1, LRRC55, RSKR,
DTD1-AS1, RICTOR, SLC26A3, SMIM47, CHRDL2, PTGES3L-AARSD1, APC, MIR6867, RNU6-1264P, DAG1, MIR1268B, ABCA7, MYH14, ARTN, ST8SIA6, AC132803.1, SPATA33, MKNK2, EMP3, PKP1, ENSG00000278942, RAI1-AS1, CARTPT, ENSG00000256081, TADA2B,
ENSG00000279549, ECE1, FBXL7, ENSG00000254240, SH3GLB2, SLC15A4, PCNX2, HS3ST3B1, PHC1, ZNF730, ZNF689, LOC101929718, LTF, ENSG00000240197, VPS37A, MIR4304, ENSG00000251108, ENSG00000256514, MLF2, ENSG00000228624, LINC02318, LPAR5, AKT2, ENSG00000253196, CASKIN2,
KLK11, CNTN2, USP39, RPL38, PLA2G15, ENSG00000242293, UBA6-DT, EPM2AIP1, CPNE8, AC027801.1, BTNL9, ENSG00000236382, ADD1, TMEM178A, STAT6, F2, ENSG00000278881, ENSG00000224869, HAUS5, GTF2F1, AHSA2P, AP1S1, TST, PTPRB, FLRT1,
UCN2, TMIGD2, PPIL6, ENSG00000226999, ENSG00000253963, CLDN34, AC102797.1, ENSG00000272277, ENSG00000227758, CAPN3, AL135960.1, PLPPR1, MPC2, UIMC1, KPTN, MTATP6P26, AL357127.1, MYCL, GZMM, ENSG00000259489, FAM89B, NPRL2, AC080188.1, RPS21-DT, RYR3-DT,
KIF2C, DOK2, PIGO, CAMK2G, TBATA, ACIN1, AC027682.5, CALB2, AP003419.2, DGLUCY, CFAP73, EMC9, ITGAD, ENSG00000274817, NISCH, PPME1, ZSCAN22, B3GNT8, LRRC37A16P, ZBTB20, AC093072.1, TTLL8, ADSS1, SBNO2, AC021594.2,
MBD6, LOC389199, SACK1G, TMEM163, NKAPP1, LY6D, LOXL3, NLGN1, ENSG00000227014, SLC35C1, GFAP, MIR3147, GALP, SVOPL, ENSG00000258474, VEGFA, USP48, LGALS4, EHHADH-AS1, BICRAL, TRIM62, OXTR, BAZ1B, PRPSAP1, MGA,
FARSA-AS1, CELA1, IFITM5, AXDND1, EIF4A2, ENSG00000204434, AC092944.1, MKRN3, MIEF1, SLC27A6, FAM234B, S100A5, FLT3LG, ORMDL2, INKA1, SUPT3H, FOXN4, DMPK, ALDH4A1, PRSS55, TNFSF14, ANKRD42-DT, LRTM2, RNA5SP84, LOC100422519,
CSAD, BLK, ABCG1, AP001432.1, AC008079.1, MIR6780A, TMPRSS3, LINC02961, MAPK8IP3, AC018695.2, EMB, ARHGEF40, SERTAD1, MYH3, TERT, VARS1, STARD10, TCF25, CEP250, AXL, SLC38A2, RPL8, MIR6864, ALPK2, SNORA71C,
AC027682.2, CCDC33, DUS3L, RUVBL2, ENSG00000226329, ZNF691, DKK2, SELENOF, ENSG00000237118, RN7SKP288, SORCS2, PAM, ENSG00000265028, AL450267.1, MRPL21, AC135050.5, FBXO39, ABCC3, INPP5K, DCAF8, MYBPH, IGHD4-17, APIP, ENSG00000253445, NRXN1-DT,
FASTK, ENSG00000133961, NPDC1, PMPCA, VTRNA1-1, BLCAP, ZNF860, PNPLA6, MED13L, MIR3137, DRC4, CLK2, ODF2-AS1, LRRD1, LIN37, ZNF542P, SKIC2, GPN1, VSIR, OR10H4, UBXN10-AS1, PCBP4, CASP9, ENSG00000243193, CYP2A7P1,
AC007787.1, GALNT11, NDUFA8, PLSCR2, ASS1P10, DUSP8, ENSG00000226419, GET4, PPP1R14C, DENND4B, LOC124904553, CIAO3, LINC01398, GPATCH3, LOC105376892, CLEC4OP, GAREM2, TNRC6C-AS1, LOC105274304, IL17C, MATCAP1, ENSG00000240271, CNTD1, AL513324.1, RNU6-940P,
ZFYVE27, EPN1, CYTH3, CHERP, ENSG00000279422, ENSG00000279812, RPL29, ENSG00000224486, ENSG00000225442, MAD2L2, DHRS12, RNF157-AS1, SEMA4D, CAPN6, NRP1, MARK3P1, LAMA5-AS1, ENSG00000232756, ENSG00000281273, OTOS, KIF21B, ERC2-IT1, XPNPEP2, C14orf119, CHODL,
AC008443.3, NLRX1, EMG1, AARS1, RNA5SP412, CLDN19, ATP6AP1, KLF10, SNX2P2, GTPBP8, PRKACB, LOC105370460, LELP1, ARL3, TSSK3, TIMP4, MIF, AOAH, SH2B1, ENSG00000252139, MYSM1, SCN5A, PRUNE2, CCDC88B, PLEC,
LINC02218, ENSG00000246889, MUC6, CCDC32, SH2D3A, JUP, STX16-NPEPL1, TDP1, RPUSD4, HS1BP3-IT1, ST18, COPZ1, ENSG00000227492, MAGEC3, SIAE, LTB4R2, CLDND2, CD276, NOS3, GLP2R, STX5, LRRC73, AL355490.2, NUP62, ENSG00000215452,
ADCK2, RN7SL523P, MUS81, NRXN3, SLC16A8, CCDC148, GAB4, TAF1C, TTC31, AP003385.3, MOXD2P, ENSG00000273179, TOP3A, ENSG00000272694, SNORD115-13, SLAMF8, SLC35B2, PHETA2, ARHGAP27P1-BPTFP1-KPNA2P3, MAP4K3-DT, ASIC1, AC125494.1, WIPI1, RNU6-777P, XPO1,
SMAD7, ENSG00000261448, DBNDD1, PXYLP1, AGER, HMG20A, PES1, ENSG00000259356, TECPR2, SYNC, ITIH4, TREML2, FHOD1, PSME1, ZNF345, GPR78, GTPBP2, SPRED2, MTMR4, AL078604.2, ENSG00000228218, AHCY, AC007879.3, ENSG00000226330, CLEC4GP1,
KCTD17, ENSG00000241134, CERKL, AP002840.1, LOC105372725, BRD8, VPS37B, LINC00173, OSBPL7, ENSG00000224916, AZGP1, MUC5B-AS1, TLCD1, ENSG00000226188, GDPD5, ENSG00000279500, EIF3B, ENSG00000186369, TRCR1, IGFBP2, SLC28A1, GIMAP4, EEFSEC, SLC4A11, AC104365.2,
SCARNA17, SRRM2-AS1, LRRC8D, AC092720.1, ENSG00000256007, ZNF691-DT, TTC16, ENSG00000237363, AL121985.1, NR2E3, WDR1, MROH1, AL136985.2, TAC1, ZFPM1-AS1, LOC101927131, TIPE1, GPAT4, ITPK1, FAM41C, TEDC2-AS1, ENSG00000281641, SIAH2, RNU6-481P, ENSG00000250106,
LOC107987282, SLC39A9, LTBP3, KIF19, SNORD15B, CHRNA1, EPOR, EFEMP2, MXRA7, LAMA3, AP003355.2, CYB5B, ENSG00000223452, SPDL1, ENSG00000254618, PTMS, C14orf180, COL22A1, SLC25A11, ENSG00000275234, GUSBP11, LOC105375297, AL031848.1, PLAUR, PAPOLB,
NUAK1, KANK1, AC112907.3, ENSG00000229259, SCN7A, JSRP1, TIMM29, ENSG00000250299, AK1, DKKL1, AC006262.3, SSH2, TIMELESS, MLH1, CIITA, CFP, DNAJB5, MPHOSPH8, ENSG00000278020, FAM3D, STIMATE, IGLV10-54, MIR769, NEK2-DT, DAAM2,
SLC4A2, XAB2, ENSG00000269646, PGBD5, IGFBP5, PPP1R9B, RFX5-AS1, HOXB3, ENSG00000279429, ERLIN2, MTFR1L, CEP70, CSNK1E, AC008736.2, AC011498.3, AQP5, RNA5SP256, CST5, STYX, ENSG00000258399, SRRM5, GNAO1, KCNS2, SFTPC, KRT86,
DHCR24, TMX1, TRAPPC6B, MYH7, SATB2-AS1, DAB2IP, C19orf48P, PLA2G12B, LOC105372480, LINC01121, STON2, APP, CCDC27, TXNRD1-AS1, MOB3C, TMEM86B, DUOX2, TUBGCP3, AC067930.1, RNA5SP404, CTSC, ZFP2, MAST2, ENSG00000250716, PBX4,
SMG1P5, MIR3908, ENSG00000239763, AC015802.1, USP31, LMTK3, SULT1A1, ENSG00000225914, TEDC2, IDH3G, ENSG00000255508, KMT2B, ENSG00000246100, C8orf17, SLC2A4, SIPA1L3, ENSG00000237580, RTEL1-TNFRSF6B, MIR6759, GMDS-DT, ENSG00000250282, P2RX5, ENSG00000247199, AC122688.2, ENSG00000211674,
CCND2, ENSG00000258948, AVPR2, RN7SL483P, ENSG00000283234, NSRP1, ENSG00000217801, BCL2L12, RAB1A, IPO8, TMEM119, MSRB2, POLR2LP1, AL121760.1, INAVA, FAM120AOS, TSPAN11, ENSG00000260235, ZNF738, KIAA1549, AC073842.2, RPS4XP20, AFG3L1P, SLX9, PRSS56,
STAB2, PCED1A, HM13-IT1, MYL2, ALDOC, RN7SL280P, AK5, SEMA4F, SNED1, ENSG00000197182, NDUFS2, ENSG00000269460, AC068234.3, BX890604.1, ABCG8, LINC00426, POLR1E, SMG5, GPR20, HYPK, EIF3D, ERBB3, ENSG00000271412, ENSG00000251452, TSKS,
SMAD3-AS1, SLIT3, AL357314.1, HSD17B12, SDHA, SELENBP1, SPZ1, RPL21P29, CEACAM8, MIR539, GLIS1, MFAP2, ABLIM1, PDPR, SEC23B, MFN2, SORBS2, CNNM3, LINC02731, DYNC1I2, MATN2, RNU6-560P, DSC1, AMD1, MIR378D2HG,
SYNGR1, LINC02955, LINC03235, FCGRT, APRT, NPHP3, KCNIP2, SLC1A7, RNF215, LOC388248, AQP4, IZUMO1R, RPL7AP6, EXOC1L, ASCC1, PPCDC, SAXO5, ENSG00000278990, UBE3C, NIPSNAP2, UPB1, KCNG1, CYP2E1, ILF2P1, C2,
CACNA1A, ALOX12P2, ARFRP1, GFY, CLN5, CGN, ZNF708, HPX, SORD, ENSG00000255518, MANEAL, ZNF132, ENSG00000277108, TRIM3, WDR70P1, CAMTA2, AL139161.1, HNF1B, AACS, SEMA4C, CCDC91, DHPS, ENSG00000231561, CASC3, ENSG00000255123,
MIR4701, AC053503.5, SSPOP, MIR4300HG, CCNF, SDE2, TSPAN9, EGFL8, C11orf58, LINC-PINT, YJU2B, RNF130, CKS1B, CCDC17, WDTC1, TDRD9, ATF5, GLMP, FTCD, RO60, MOG, DOCK1, SCARNA21, ST6GALNAC1, PCBD1,
SHANK2, CDK3, ENSG00000272180, MIR6788, GPN3, POGLUT2, NARS2, PDIA4, RAMP3, AC008525.2, RBBP6, KCNQ2, KLKP1, BAG6, SLC30A3, LOC101928401, UBE2E1, HAPLN2, XKR7, ZNF114, ZNF850-DT, TTC21A, S100A10, TEX53, FBLN5,
AC105105.4, ENSG00000283138, AMZ1, NRSN2, RASA1, NPPA, ENSG00000225413, AC073578.2, C19orf85, TNFRSF11A, AL353803.2, GHRL, ADCY6, EFR3B, SELENOW, CYP2F1, ATP8B4, AF186192.1, C2orf72, NFIX, AC009108.3, ATP8A2, EDNRB, ENSG00000256950, NPIPB2,
ENSG00000237940, CTIF, FAM50A, LINC01671, SLC43A3, ENSG00000244641, FRAS1, NAA38, ATG4B, TEX11, MINDY1, ZFAS1, LINC01460, NRGN, SLC17A7, LINC02209, EPS8, DNASE2, ATG9A, CSTP1, CEP104, C3orf62, INTS6L-AS1, MIR328, HOXC-AS2,
CROCC, AC096536.2, CADM2, AC009630.3, PSD4, ENSG00000278745, IGHD2-21, NRN1, CERT1, ENSG00000258082, RNA5SP387, LTAP1, ATP7B, RPL32P3, LYZL6, KDELR3, TPRG1L, ITGB7, ZFAT, ATP6AP1-DT, ENSG00000241607, CLEC4G, MFAP4, CFTR, MYO1F,
PTPRU, G3BP2, HM13, GOLT1A, ANKRD35, MCOLN1, TATDN3, NUDT21, SLC41A2, ANK2, ITGA10, RAB33B-AS1, ACAA2, PLD2, BACE2, QPRT, MT-ATP6, PRKACA, P4HA2, TRAPPC2L, RNF34, POLD1, RAB7B, SEMA3B, CYB5A,
ESRP2, SRP68, PHYHIPL, RPL37P19, ENPP2, AL611929.1, ENSG00000269622, FABP3, ENSG00000279367, BRINP3, AC011498.1, RRAGC, DGAT1, GRAMD4, ARHGAP22, DYRK3-AS1, CFAP100, P2RY2, ADGRD2, LINC01249, DYDC1, CTDSP1, GOSR1, ERBB2, TACC3,
FBXO28, IGHD2-2, ENSG00000257545, ACTR1A, PSMF1, AC019103.1, NAV1, MTCO3P13, TLX1NB, CPTP, PPIL2, SLC6A2, CARM1, SLC6A12, LMNTD2, LOC107986777, ARPC1B, PNCK, AC018761.4, YPEL3, ZC3H18, WBP11, NDUFA2, PPP3CA, AKAP1,
GLS2, ANGPTL6, KCNK15, GOT1, ANXA11, ENSG00000283040, ESPN, MICOS10, ELOC, DHRS4-AS1, YWHAG, BCYRN1, SPATA6, CNTN5, ULK1, CACNA1C-AS4, LAMC2, TSEN2, EDRF1, KCNC2, ENSG00000249887, AC012615.4, ASB16, MTCL1, C4orf46,
AC113189.3, NYNRIN, SH3YL1, HTR3E-AS1, CAPN13, AL662884.1, COX6CP15, ENSG00000265460, DSG2-AS1, SSBP1, OGA, SCARF2, IWS1, AL499627.2, SEPTIN1, AC067969.2, ENSG00000280607, MYL11, RAD21L1, AC245427.1, ENSG00000279587, PPOX, SMPD4, AC012184.1, TTC7A,
SMARCA5, SMARCD2, SAP30L, MIR517A, CNGA2, SLC5A4, KRTAP19-3, SNAP29, TIRAP, PIEZO1P1, AC008906.2, PC, TWNK, TGFB1, ENSG00000267099, GPC1-AS1, TEX22, AL589739.1, ENSG00000197943, ERCC1, RNA5SP227, OSGIN1, PLEKHO2, PSMG2, EXTL3-AS1,
APOC1, TMEM184B, PFKFB3, ENSG00000277041, ACTR3C, CBX5, MPI, LOC392787, ARHGEF4, AC114489.1, HSD3B7, AC018761.3, KCNK4-CATSPERZ, WNK1, TMEM176B, STT3A-AS1, H2BP6, ENSG00000271855, KBTBD3, DMKN, BCKDK, SACK1H, NPR1, PSMD4, RBM19,
TPST2, CETN3-AS1, ENSG00000269680, FHIP2B, SCGB2B2, LY6G5C, CA11, AGAP3, ENSG00000236099, ENSG00000215546, DARS1-AS1, AL445933.2, ITGA9, GPR132, KSR1, TRBV7-4, COPS7A, MAPK8IP1, ZFP36, IFRD2, PHYHIP, CCDC159, GLRA1, EIF3G, ENSG00000231593,
TARS3, SIGIRR, BBC3, CRLF1, ENSG00000218672, DTX3, HRK, AC026495.1, ENSG00000253691, ENSG00000225463, MZT2B, DNAH3, ENSG00000267110, AC010163.1, DDX55, PPP2R1B, DAAM2-AS1, NDRG2, SERPINA3, PIK3R5, RAB15, MIR422A, HHIPL2, GTSF1, MIR3912,
RCAN1, SLC5A5, ALPK3, PLEKHG2, ENSG00000280028, MEF2C, IPO13, LINC01227, DNAJA1, AL161668.4, CAPN8, ZBED8L, AL049829.2, CDC20, AC091544.2, PRIMA1, ENSG00000131885, CLCN3, SFXN2, LOC105371712, NFX1, SLC4A1, NOXO1, HEY2, FGGY,
SERHL2, KIN, ALOX5, DNAH17, NAA40, NMTRQ-TTG12-1, LINC01044, HEPACAM2, CD9, TMEM67, RARG, RYR1, IQGAP3, ADAD2, LEF1-AS1, NUDT14, SLC18A3, ENSG00000228499, CTNNA1, SAMD4B, ST3GAL5, CHD8, ENSG00000276960, LOC124904072, MIR6737,
GSDMB, FIMP1, CST4, CATSPER4, NDUFS3, LOXHD1, NXPH2, THRAP3, CALML4, MROH7, MYL6, AL008638.5, DDB1, RSF1, SNORD88A, FBN1, VIL1, MNDA, SNORD116-8, SACK1C, RFX2, OSR2, RHOG, CREB3L4, DBH-AS1,
TNIP2, PARVG, UCP2, RN7SL69P, ENSG00000257808, ARHGAP35, TOB1-AS1, ENSG00000275875, LINC02213, SEMA4G, EXTL1, RFKP3, ITGA3, NFKB2, MYOM3, AP003555.2, ADAMTS16, DAPK1, SCN11A, SETBP1, CNN1, TP53I13, MIR124-2HG, NBEAL2, AC018866.1,
ADTRP, ULK3, SLCO5A1-AS1, MIR4457, GNL2, TNNI3, LINC01654, MIR3922, CSPP1, ENSG00000237265, AC009955.3, ENSG00000233870, DNAJC4, COQ8A, AC099552.3, AC136777.1, AMT, GPI, ENO2, BPIFA4P, CDC42BPG, CHAF1A, RHEB, CAPZA1, LOC105371789,
SPNS2, SLC29A1, ENSG00000275609, LGALS3BP, GRM7, AC022167.1, NODAL, PPFIA3, PCGF3, MYO1C, ZNF417, CFAP276, MIR661, GIT2, AC126696.1, DQX1, ENSG00000234177, BMP7, ENSG00000233792, AJ006995.1, LL22NC01-81G9.3, PNPO, AC254629.1, ENSG00000237493, ENSG00000280046,
STAC3, AL590666.3, STX3, ENSG00000255947, ENSG00000225850, GLI3, ENSG00000237517, RAET1E-AS1, TRAJ45, PRLHR, AFAP1, CPNE6, ENSG00000267144, AC104984.1, ZNF224, ONECUT1, SDSL, ENSG00000229107, SLC5A9, RPSAP46, UICLM, NIBAN2, ENSG00000267472, ENSG00000272724, MIGA2,
APOA1, PICK1, ZBTB22, HRC, ENSG00000231362, PITX1-AS1, BZW1, ENSG00000224822, SHC2, ENSG00000266535, AC005726.2, LRRC71, AL121772.3, AP001267.1, APRG1, AC092068.1, ATXN7L2, FLVCR2-AS1, SLC39A14, AC005625.1, UBN1, TMEM132A, SAP18, PCK2, AC022784.6,
SNORD115-9, TRO, GPANK1, AQP3, AP2M1, LINC01843, LOC100130357, TMEM132D-AS1, PFKFB1, UBE2K, ENSG00000151611, PABIR3, ALS2CL, IGLV4-69, BACH1-IT1, SH2D3C, KHSRP, LRRC37A3, ENSG00000203709, NFATC2, ST3GAL2, KCTD1, RPL21P19, ENSG00000228285, CCDC187,
PLD5, TIPARP, ENSG00000279837, ZNF146, AL358472.4, FOCAD, LINC02875, CA4, MIR4787, ENSG00000256164, PLEKHM2, PROX1, IGLV7-46, TFDP3, TRERF1, NOP16, RAB14, MTMR7, SNORA70D, KRT16, CTDP1, ENSG00000255091, PIAS2, SLC25A6, STX5-DT,
RTEL1P1, CUX2, NPY, GABPB1, SHROOM1, PRKCA, AC090826.2, RPL19P15, MAOB, ENSG00000270136, ENSG00000280494, Z82185.1, NEFH, TDRD1, PSMC5, MTHFD1, OTOG, PHF21B, LINC01990, ENSG00000253477, TRIM5, SORBS3, AC010536.3, ENSG00000260103, ITGB4,
FAM81A, TEAD2, ZMYND10, C16orf54, WDR13, FXYD4, ENSG00000279641, CPT1C, ZNF223, MT-TN, PPAN-P2RY11, SLC27A1, CDK7, EVX1, TBX18-AS1, FES, ARRB2, KRT79, MACROH2A1, ACTBP14, ACVRL1, ZDHHC7, AC120498.10, KCNA2, CREBZF,
TGIF1, ITGB2-AS1, BTN2A2, USP5, LINC00945, ENSG00000274760, FAP, LINC00957, ENSG00000254979, ENSG00000237276, IL2RG, ENSG00000225126, KPNA6, SLC1A6, ATP2A3, KCNQ4, MTCH1, H6PD, ELF3, CLASP1, SGF29, HOMER2, FANCG, AP003071.4, PPP1R13B,
RN7SL202P, TNFRSF13B, LOC124903567, ALG10B, NPAS1, CLVS1, OXR1, ZNF880, AC104532.2, SPON2, COG4, AC022148.1, TSC2, SPOCK1, BMI1, MTND2P12, MARCHF2, PCP4L1, LINC02891, ENSG00000103832, UBE2I, RCC2P4, EIF4A3, ENSG00000230021, NCAPG2,
GRN, CDH5, APLP1, PTCH1, RHBDF2, GUCY1B2, HECW1-IT1, ZGLP1, ARFGEF1, BX255925.1, RCAN3, DYRK3, RBMXL1, MSH3, THBS2, ENSG00000196605, OSBPL11, TVP23A, TEX51, AL731566.3, EPN2, SCN1B, SPATA3, SMURF2, ELOVL1,
RHOXF1-AS1, TPI1, TCF7, GRAMD2A, ELMOD3, ACAD9, SCAP, TMEM114, SH3GL1, ENSG00000260927, AL354919.2, AC124067.1, SLC45A4-AS1, MDH2, NDUFA12, LINC00958, CASTOR3P, NARF, ENSG00000263020, RHOBTB2, LINC00989, ENSG00000259374, VGLL4, ENSG00000267691, APOLD1,
PFAS, MORC2, TPP1, SDCBP, EEF2, DHRS11, ENSG00000253631, ENSG00000235512, PTX3, QPCTL, LINC01756, HBB, ENSG00000223519, PTAFR, RAB19, AGBL1-AS1, NAGS, PRR5-ARHGAP8, MRPS15, CPNE1, PARP2, AC106706.1, SGK1, UBQLN1, ISG20L2,
AL683887.1, GDAP1, ENSG00000232200, PTPN7, RNU6-758P, PPP1R14B, PRTG, NECAB3, STX18-AS1, BAG2, ATXN2L, EIF3EP2, GIMAP3P, ENSG00000271240, DDX51, AP003071.3, MDC1-AS1, FOXA2, SOX2-OT, CCDC12, NLRP10, AGRP, LOC102724710, LINC02908, ETV1,
SIX1, AL732437.1, AGPAT3, SLC38A12, ENSG00000228957, MYH11, AKNA, CIMAP1B, AQP7, AC113608.2, AL391095.3, LINC01206, AP3M2, RNA5SP378, ACSBG2, MIR182, MTND5P10, CCDC24, UBE2O, RSU1, ZACN, SMARCAL1, NLRC3, MFSD11, TREX1,
MED15P5, RPL21P97, ZNF804A, AGBL2, LINGO1, LEF1, ENSG00000235432, GRM6, ENSG00000224129, IL17RC, TRIO, IBTK, SPACA6-AS1, RCSD1, C6, AC099681.3, ENSG00000279114, AP001476.3, CCDC61, NCOR2, LOC729732, TTYH3, ENSG00000233183, ESAM, MIR4320,
LOC124900217, PRDM6, ENSG00000260769, LMBR1, C1orf167, SLC7A7, CBX4, FBRS, SKIC8, MIR762, TTLL6, GSN, ST8SIA5, KCNN2, CMPK2, SF1, TMEM126B, IRF3, ZIC1, LAG3, AL008733.1, RBKS, PRXL2A, ENSG00000205579, DPF1,
ARHGAP26, ISL1-DT, JAKMIP1-DT, FLJ33534, AC104664.1, OR7E14P, TMC6, CTNNBIP1, PET100, ENSG00000236394, SLC12A9-AS1, PODXL, ZNF419, HAS1, PDE4C, ENSG00000248278, RUNDC3A, P3H1, ENSG00000230953, TTC9-DT, SLC22A1, RAB35, AL162426.1, PATE4, TRIT1,
ECE2, ATP2A1, ISM2, RN7SL649P, SIDT1, KIAA1217, ENSG00000279879, AP000781.1, RNU6-1125P, ENSG00000242444, PML, HSPA1A, PKD1L2, AC006449.2, TTC24, CYB5R1, NOG, CORO1B, EML3, DVL1, GNAL, LINC03048, ZNF37BP, GNG7, ENSG00000235363,
AL354707.1, PCAT7, ZNF865, FBXL5, BAIAP2, PEAK3, CELF5, RASSF7, CLSPN, KCTD21, EXOC8, GPC2, ENSG00000249129, AC137936.1, AL450468.2, TRIM46, MED24, HNRNPL, GRIN1, ENSG00000261884, ABI3, HABP2, ARID1A, IP6K3, SMG9,
ITGAX, PTGR2, PRSS27, CD68, ASAP3, BUB3, LOC105372430, CYRIB, MIR4748, EXOSC5, MIR3132, CYBC1, ENSG00000266973, KYAT3, ZBED5, NAT14, TOMM40L, WSCD1, PLEKHA5, ANKRD11, MAP3K20, AC113189.1, AC009086.2, VAMP8, SSTR3,
FAM89A, RNA5SP24, AL031600.3, AC099681.2, ENSG00000233541, ST6GALNAC6, LINC01638, ENSG00000226004, RPL4, DEFB118, PELI2, HOXC4, IGLV2-28, TFEB, SHC1, CEP43, AC007563.2, GSTM5, CIBAR2, ENSG00000273154, IBA57, ENSG00000250560, AL157871.2, ENSG00000277830, STX18,
KRTAP10-4, FCMR, RN7SL116P, PVT1, PHB2, SPSB3, DDX25, LINC01956, WFIKKN2, ST3GAL1, LOC100288172, SERINC1, ENSG00000257921, ENSG00000224078, SAXO4, LRRC8A, TMEM186, SLC66A2, ENSG00000272431, CCDC82, KCTD2, SLC37A1, SCYL1, RNF126, CDC25C,
NFILZ, LHB, KCNJ11, ENSG00000234721, ENSG00000255093, LOC124903255, CROCCP3, HDAC11-AS1, CRB2, RERE, RNU7-1, ENSG00000223745, MIR6833, AC067852.3, SERPINB5, CPZ, ENSG00000274468, PSG10P, FUT6, ACTN4, ENSG00000278966, PACRG-AS3, MYO7A, PRR29, ENSG00000253894,
ENSG00000272282, DLL4, C10orf90, AC105105.1, ENSG00000262434, PLXNB2, ENSG00000248092, OXLD1, CEND1, LOC101927708, NECTIN2, SPATA24, CYFIP1, P3H3, SPPL2B, ENSG00000240790, ENSG00000242759, CIZ1, LINC02682, SNCAIP, PGR, SERPINB13, PAFAH2, LTA4H, BPTF,
LOC101929227, AC093157.2, ENSG00000272989, AL161757.2, IFI27, NAT16, IGLV3-27, THAP4, PIERCE1, SLC35B4, CFAP74, HNRNPH1, AC015936.2, CRH, RNASET2, AC089999.2, GDPD2, UBR4, AC106875.2, ZNF470, ACSS1, PAX6, AL136131.2, PKIB, NDUFA6-DT,
ENSG00000266844, AC027277.2, ELL3, ENSG00000281295, LOC105372165, ENSG00000256906, NEURL1, RPS20P17, KAT5, CCL24, LOC100128079, PRMT8, AC020658.3, LLGL2, MEPCE, ENSG00000266953, SPAG8, ENSG00000270719, ENGASE, CHRNA10, ENSG00000227755, TADA3, TOMM7, MORF4L1P4, PPFIBP2,
ENSG00000277460, POLRMT, PERM1, CYTH2, AC012574.1, ATXN2, SHOC2, GRIN2C, SYT8, NMD3, B4GALNT1, CHEK2, KCNH2, SDC1, MIR6072, AC007879.4, AASDHPPT, CSH2, SPSB1, ENSG00000184188, ANKRD40CL, ENSG00000268336, MRPL52, CHD7, FXR1,
PRDX3, CEACAM5, ENSG00000253617, PLXNC1, UBE2H, LINC00668, AC020922.3, NTRK1, LRRC3-DT, PLEKHG4B, IFT38, UQCRH, MT-CYB, ENSG00000280603, PGM5P3-AS1, ESPNL, TBC1D26, SLC39A13, BLMH, MIR193BHG, ENSG00000224948, GPC1, ENSG00000279346, SEC61A1, ENSG00000266771,
PLEKHF1, CLPTM1, AC083841.2, LINC02377, NAPA, ENSG00000228801, MYO18B, AC010641.1, SPTBN5, ENSG00000228825, ELN, ACVR2B, TSC22D1, ARHGAP27, SDK2, ELL2P2, ENSG00000256633, LINC01011, SSTR5-AS1, AC008878.4, TBC1D9B, RSPH1, ENSG00000259195, ENSG00000257681, BPGM,
HYI, MYO18A, ALOXE3, AC104260.1, TFDP2, DRC11L, GBX1, MT-CO1, AL592494.2, RPL12P7, KCNAB1, PINLYP, ENSG00000200741, RORC, AC008735.4, ENPEP, ENSG00000259603, AC091078.2, SEC31B, ZNF521, AC142472.1, CINP, HNRNPM, LINC00539, LINC03133,
MIR4749, SPMIP6, DNAH10, GGT7, CAPNS1, ETNK2, AL392046.1, RNA5SP85, HK3, TKT, ENSG00000279859, TTBK1, VWA5B1, MIR4689, SPPL3, N4BP2, AC131009.3, RNU6-880P, EYA2-AS1, ENSG00000227352, EMILIN3, PCBP3, WRAP53, UBE2V1, RNA5SP165,
MTND5P11, ENSG00000272661, INO80E, CHRNA9, CSNK1G1, MTSS1, ENSG00000225386, AC022778.1, MIR609, CYP8B1, MAPKAP1, NUP93-DT, ENSG00000246560, NDRG1, GABRB1, IQCF5, LOC100129276, LRRC37A5P, VWA5B2, AL359878.1, MT-ND3, ARHGEF5, ZFYVE21, IK, PPM1G,
BBS1, ANXA6, NUP205, MIR486-1, NKAIN3, INPP4A, AL691459.1, RABGAP1L, ENSG00000268149, PRR7, GATA6, HRH2, TILRLS, CABP5, LOC646665, LRCH1, GLB1, FSD1, KRT42P, CABLES1, ENSG00000216621, FGF23, KIAA0930, CAMSAP3, ENSG00000224195,
EDC4, BRPF3, USF2, AC026740.1, DUSP4, ENSG00000253633, TBC1D10B, AL136172.1, ENSG00000146521, POLA2, AC099063.1, SDK1, TAF13, AC064805.1, CYB561D2, CCND3, NR2F2, TMEM151B, PYROXD2, ENSG00000251148, SPECC1, MIR6802, FUBP1, VANGL1, TEKT5,
DLG3, RNF135, STAB1, MIR6807, HOXA9, ENSG00000280161, HAS3, ALDOA, SYDE2, DPYSL2, IL12RB1, S100A7A, DDA1, AC091153.2, FGD2, LOC105371559, ENSG00000279649, PROSER3, INPP5D, ZNF571-AS1, ZFAND3, KIAA0319L, RNA5SP140, SIGLEC15, KRT4,
PXN-AS1, MIR342, SLC25A12, NAA60, ENSG00000225506, KDM5C, ENSG00000263366, DAO, AC068831.6, SLC11A2, SGO2, SNRPB, APOLTP, ZC3H12A, RHBG, AC093159.1, ACP1, NECTIN3, ENSG00000214759, MARCHF4, HOOK2, ENTPD7, DEDD, SAMTOR, DGCR8,
PWWP2A, CAPN5, ENSG00000283151, SLC36A4, PLCH2, ENSG00000242520, ENSG00000231976, TSFM, AC009133.4, PITRM1, CFLAR, CIC, LOC124907880, TNNI1, DES, CX3CL1, ATL1, PDAP1, TRBV6-7, ARL2BP, AC010183.1, TRAF3IP2-AS1, TRAF3IP2, HPN, ABCF1,
TENM4, TLE3, AC231533.1, CHAMP1, ZNF76, MT-TY, NCBP3, SET, ENSG00000255339, SULF1, ENSG00000250398, RAB39A, IZUMO1, PIEZO2, CEP192, LNC-LBCS, AC011333.1, LOC124905271, ENSG00000279485, PTOV1, CERCAM, FSAF1, RTN2, ENSG00000227653, RTL5,
IGHJ3, AC117383.1, AC055716.3, ITGA7, PHLDB1, ENSG00000252190, LINC02314, MFNG, ENSG00000232044, PDZD8, AP003472.2, CSRP1, MIAT, MCEE, AC004449.1, ZDHHC8, GIPC1, HSH2D, MICOS13, AL121906.2, AC127496.4, ITGB5, RNFT2, WIZ, AC004233.3,
SP5, ENSG00000261416, LINC00926, UMOD, EYA2, LHX1, KANSL3, ENSG00000270354, IGHD4-23, ITGA9-AS1, ENSG00000254489, RPS18P11, AMZ2P1, MAST1, KIF3C, RARA-AS1, DNMT3L, REEP2, ENSG00000259115, HYLS1, EOLA1, ENSG00000211683, ENSG00000264845, RAB33B, ENSG00000237947
